Organism: Gallus gallus
Source: miRDB v6.0
Method: targets predicted by MirTarget, scored from 50 to 100; a score above 80 is most likely real

Predicted targets, score 80 to 90 (43):
GPR87 ALKBH2 USP33 AGPAT3 GTF2H5 TLL1 CHRNA7 TJP1 NR2E1 IL22RA2 RAB5C SCX DERL2 CDPF1 PHF6 SMAP1 PRICKLE4 PRR16 FAM49B TMED2 ANAPC10 PRKCI PLOD2 CTSO GPR12
EMC2 KERA PLAU SLC24A4 MKS1 VEZF1 NEDD4 LRRCC1 MSL2 NR2F1 DGKE ABI1 THAP5 CREM TNFAIP8 KHDRBS1 PICALM SLC15A4

Predicted targets, score 90 to 100 (8):
- HEPH (hephaestin)
- NOL4 (nucleolar protein 4)
- ADAMTS7 (ADAM metallopeptidase with thrombospondin type 1 motif 7)
- ROBO2 (roundabout guidance receptor 2)
- LOC422929 (histamine H2 receptor-like)
- RAB21 (RAB21, member RAS oncogene family)
- NBEAL1 (neurobeachin like 1)
- BAZ1A (bromodomain adjacent to zinc finger domain 1A)

Transcript models since retired from RefSeq, score 80 or more (49):
- XM_004940040
- XM_004940041
- XM_004941095
- XM_004941096
- XM_004942673
- XM_015276512
- XM_015276513
- XM_015276514
- XM_015278976
- XM_015278977
- XM_015278979
- XM_015278981
- XM_015280614
- XM_015280734
- XM_015280738
- XM_015280742
- XM_015280746
- XM_015281265
- XM_015281451
- XM_015281452
- XM_015281453
- XM_015282619
- XM_015283011
- XM_015283874
- XM_015283877
- XM_015283878
- XM_015283879
- XM_015285483
- XM_015285930
- XM_015287337
- XM_015290892
- XM_015291663
- XM_015291879
- XM_015298528
- XM_015298532
- XM_015298535
- XM_015298548
- XM_015298556
- XM_015298560
- XM_015298564
- XM_015298573
- XM_015298594
- XM_015298603
- XM_015298609
- XM_015298613
- XM_015298618
- XM_015298628
- XM_419232
- XM_421964

microRNA: gga-miR-1632-3p
